# DNA-templated transcription elongation

Organism: Saccharomyces cerevisiae S288C
Source: Gene Ontology annotations
Aspect: biological process
Evidence codes: IBA biological aspect of ancestor; IDA direct assay; IEA electronic annotation; IMP mutant phenotype

The extension of an RNA molecule after transcription initiation and promoter clearance at a DNA-dependent RNA polymerase promoter by the addition of ribonucleotides catalyzed by an RNA polymerase.

Genes annotated directly (6):
- ESA1 (NuA4 histone acetyltransferase complex catalytic subunit ESA1): involved in, IDA PMID:15949446; IMP PMID:15949446
- ISW1 (chromatin-remodeling ATPase ISW1): involved in, IDA PMID:15949446; IMP PMID:15949446
- RET1 (DNA-directed RNA polymerase III core subunit RET1): involved in, IBA
- RPB2 (DNA-directed RNA polymerase II core subunit RPB2): involved in, IBA
- SET2 (histone methyltransferase SET2): involved in, IDA PMID:12736296
- SPT5 (transcription elongation factor SPT5): involved in, IEA

Complexes and other annotated entities (1):
- THO complex: acts upstream of or within, IMP PMID:12093753

Further genes annotated to more specific terms (87):
RPB10 ARP7 RTT106 HPC2 CDC39 RPB4 EAF3 YRA1 TEA1 SGV1 ELF1 STH1 RPC19 SKN7 RPB11 SUB2 NHP6A RPB5 RSC1 TOP1 RPB7 BUR2 HPR1 RSC58 RPA49
HIR2 MFT1 RPB3 RSC2 RPO21 HTL1 SPT16 SUS1 SPT6 RSC8 TEX1 RSC4 RSC30 CTR9 MCM5 NPL6 RPA14 NHP6B ARP9 CDC73 RPA190 TYE7 HIR1 RPO26 THP1
RPD3 TFG1 TFG2 LEO1 RTT102 RPA34 RPC40 CCR4 THO1 HIR3 ELA1 MSS116 POP2 CHD1 RPA43 HTZ1 PAF1 SSU72 RPC10 RCO1 RPB9 THO2 RPA12 RTF1 RSC3
STB5 DST1 THP2 RPB8 SPT2 SFH1 NOT5 RPA135 SPT4 LDB7 CDC36 RSC9

Identifier: GO:0006354
Synonyms: DNA-dependent transcription, elongation; DNA-templated transcription, elongation; transcription elongation, DNA-dependent; transcriptional elongation, DNA-dependent
Parent terms: is a RNA biosynthetic process; part of DNA-templated transcription
Child terms with annotated genes: maintenance of transcriptional fidelity during transcription elongation (4); transcription elongation by RNA polymerase I (18); transcription elongation by RNA polymerase II (77); transcription elongation by RNA polymerase III (2); transcription elongation by mitochondrial RNA polymerase (1)
